Compound: Tiagabine hydrochloride
Species: Homo sapiens
Database: DSigDB
Evidence: text mining of abstracts

Genes named with it (3):
- SLC6A1 (solute carrier family 6 member 1): PMID 24756906, 21450931, 20491137, 21459558, 22384252, 24359690
- SLC6A13 (solute carrier family 6 member 13): PMID 21450931, 21459558, 21459558, 21807068, 24359690, 20026354
- SLC6A3 (solute carrier family 6 member 3): PMID 20655489, 23187781, 21807068, 22699093, 22699093, 21428811
